# PMC6416318-41467 2019 8976 MOESM5 ESM.xlsx-DE MS GM Vs MS WM up-Unnamed 0

Organism: Homo sapiens
Source: Enrichr library Rummagene signatures
Set type: gene sets mined from supplementary tables of open-access papers
Resource: https://rummagene.com/

Labelled up (159):
ACADVL, ANKS3, ARFGAP1, ARHGAP4, ARHGAP9, ARID3B, ASNS, ATAT1, ATP13A1, ATP5IF1, BIN2, BLOC1S3, CAPN15, CCDC88B, CCL2, CD14, CD93, CDK5RAP1, CDK5RAP3, CELF1, CENPT, CFAP74, CHCHD7, CISH, CLK2,
CNPY4, CPLX2, CPSF7, CREBZF, CRELD1, CYTH4, DDX56, DENND4B, DISP1, ENGASE, FAM193B, FBH1, FCN1, FCN2, FHOD1, FKBP2, FOLR2, FOLR3, GGT7, GIMAP7, GJB6, GOLGA3, GSDMD, HRNR, IFITM2,
IFITM3, INTS11, IRF5, IRF9, JAML, KAT2A, LCN2, LILRA5, LIMA1, LIME1, LPAR6, LUC7L3, MAF, MAFG, MATCAP1, MIGA2, MKNK1, MLXIPL, MRC1, MS4A14, MT1X, MT2A, MTHFSD, MTO1, MXD4,
MYD88, MYO7A, NCF4, NDST2, NDUFV2, NDUFV3, NFE2, NOL8, NTAQ1, ORMDL1, PAQR7, PDIA4, PHF10, PKN2, PLCB2, PLEKHG5, PLXDC1, PNPT1, PPIB, PPP6R2, PTGDS, RAB24, RAP1GAP2, RASA2, RASA4,
RASA4B, RBM6, RGL1, RGL2, RNF19A, RUBCN, RUBCNL, S100A9, SAP25, SCO2, SEC11C, SEMA4B, SH3BP2, SKIC2, SKP2, SLC12A7, SLC12A9, SLC25A19, SLC25A37, SLC7A6, SMPD3, SP140, SP140L, SPATA6, SSR4,
ST8SIA4, STAB1, STAT2, STX16, SUCNR1, TAF1C, TBC1D7, TET3, TLR6, TMC6, TMEM63C, TNFRSF25, TNFSF10, TOR2A, TP53INP1, TRIM27, TRMT2A, TTC13, UBA7, UNC13D, UPF3A, UPK3BL1, VMP1, VPS16, YIF1B,
ZDHHC21, ZNF24, ZNF507, ZNF557, ZNF558, ZNF655, ZNF7, ZNF710, ZNF764

Study: PMC6416318
